HP_CONGENITAL_DIAPHRAGMATIC_HERNIA
Homo sapiens, MSigDB 2026.2.Hs, Human Phenotype Ontology

Congenital diaphragmatic hernia. The presence of a hernia of the diaphragm present at birth. [https://orcid.org/0000-0002-0736-9199]

Exact source: HP:0000776

Members (111):
MAFB FLNA HOXD13 GATA4 WNT7B MN1 ARID1B RLIM MTHFR RIPPLY2 LONP1 CDC42BPB DHCR7 ADAT3 ADAMTS2 DLL3 WNT3 PIGG PPM1D NOTCH3 NR2F2 CHRNG COX7B ADAMTSL2 HCCS
GATA6 PSKH1 MYT1L MAMLD1 RPS28 SIN3A SMARCB1 SF3B4 HDAC4 GPC4 GPC3 NDUFB11 VANGL2 DIS3L2 LETM1 MYRF HES7 PORCN WLS STRA6 NELFA EFNB1 NSD2 RARB MED12
TBX6 KDM3B SMAD2 HYAL2 MAU2 LTBP4 MCTP2 STAG2 WT1 HDAC8 UNC13A CHST3 ALDH1A2 PLS3 AR POGZ KDM6A CTBP1 ALG9 KMT2D RAD21 KIAA0586 SMC1A CPLX1 ANAPC7
ZFPM2 PBX1 PIGN SMC3 TRAIP MID1 TRRAP LFNG EFEMP2 PCNA FBLN5 BRD4 SH2B1 KCNA1 CD96 WNT4 SEC31A KIF7 EMILIN1 SLC2A10 GLI3 NIPBL RPS26 CHUK AMOTL1
EFEMP1 MAP3K7 DACT1 MAF ABL1 B3GAT3 NDUFAF5 MED16 LRP2 MESP2 RSPO2
